Organism: Homo sapiens
Source: miEAA, NPInter mature

microRNAs (57):
- hsa-miR-101-3p
- hsa-miR-103a-2-5p
- hsa-miR-107
- hsa-miR-1224-3p
- hsa-miR-1252-5p
- hsa-miR-1270
- hsa-miR-1283
- hsa-miR-1286
- hsa-miR-132-3p
- hsa-miR-146a-3p
- hsa-miR-146b-3p
- hsa-miR-15b-3p
- hsa-miR-188-3p
- hsa-miR-1909-3p
- hsa-miR-1913
- hsa-miR-1914-3p
- hsa-miR-19a-3p
- hsa-miR-19b-1-5p
- hsa-miR-203a-3p
- hsa-miR-212-3p
- hsa-miR-224-3p
- hsa-miR-3065-3p
- hsa-miR-3132
- hsa-miR-3155a
- hsa-miR-3159
- hsa-miR-324-3p
- hsa-miR-330-3p
- hsa-miR-337-3p
- hsa-miR-340-3p
- hsa-miR-421
- hsa-miR-4286
- hsa-miR-4327
- hsa-miR-4458
- hsa-miR-449b-3p
- hsa-miR-4500
- hsa-miR-483-3p
- hsa-miR-495-3p
- hsa-miR-497-3p
- hsa-miR-518a-3p
- hsa-miR-520d-3p
- hsa-miR-524-3p
- hsa-miR-527
- hsa-miR-545-3p
- hsa-miR-551b-3p
- hsa-miR-579-3p
- hsa-miR-590-3p
- hsa-miR-593-3p
- hsa-miR-606
- hsa-miR-608
- hsa-miR-609
- hsa-miR-615-3p
- hsa-miR-620
- hsa-miR-637
- hsa-miR-653-5p
- hsa-miR-7-1-3p
- hsa-miR-7-2-3p
- hsa-miR-98-5p

microRNA set: TUSC2
